Organism: Homo sapiens
Source: Orphanet rare diseases and associated genes

Associated genes (1):
- TGFBI (transforming growth factor beta induced): disease-causing germline mutation(s), PMID:20360992

Disease: Reis-Bücklers corneal dystrophy
Reis-Bücklers corneal dystrophy (RBCD), also known as granular corneal dystrophy type III, is a rare form of superficial corneal dystrophy characterized by bilateral symmetrical reticular opacities in the superficial central cornea, with progressive visual impairment.
Identifier: ORPHA:98961
Parent terms: is a Genetic superficial corneal dystrophy; is a Superficial corneal dystrophy
